cdc6
Homo sapiens, Harmonizome dataset GeneRIF Biological Term Annotations

cell division cycle 6. The protein encoded by this gene is highly similar to Saccharomyces cerevisiae Cdc6, a protein essential for the initiation of DNA replication. This protein functions as a regulator at the early steps of DNA replication. It localizes in cell nucleus during cell cyle G1, but translocates to the cytoplasm at the start of S phase. The subcellular translocation of this protein during cell cyle is regulated through its phosphorylation by Cdks. Transcription of this protein was reported to be regulated in response to mitogenic signals through transcriptional control mechanism involving E2F proteins. [provided by RefSeq, Jul 2008] (NCBI Entrez Gene Database, 990)

Set type: biological term
Association: gene-biological term associations from literature-supported statements describing functions of genes
Measurement: association by literature curation

Genes (33):
AR ATR BTRC CASP3 CCNA2 CCND1 CCNE1 CCNE2 CDC6 CDH1 CDK1 CDK2 CDKN1A CDKN2A CDT1 ESPL1 FBXO5 FOXM1 GDF9 GMNN HUWE1 KAT2A KRAS MCM7 MCM8
MSH2 ORC1 ORC6 PLK1 PPP2R3A PTEN TP53 YBX1
